639-V
Homo sapiens, Harmonizome dataset COSMIC Cell Line Gene Mutation Profiles

disease: carcinoma, transitional cell (Cell Line Ontology, CLO_0001448)

Set type: cell line
Association: gene-cell line associations by mutation of gene in cell line
Measurement: gene mutation by data aggregation

Genes (2201):
A2M, A2ML1, A4GALT, AASS, ABCA1, ABCA13, ABCA2, ABCA3, ABCA5, ABCB4, ABCB5, ABCC11, ABCC3, ABCC6, ABCC8, ABCF1, ABCF3, ABHD16A, ABHD17B, ABI1, ABI3BP, ACAA1, ACACA, ACADSB, ACAN,
ACAT1, ACBD5, ACCSL, ACD, ACOT4, ACSBG1, ACSL5, ACTA2, ACTL7A, ACTN1, ACTN4, ACTR10, ACTR1B, ACTR5, ACTR6, ACTRT1, ADA, ADAM20, ADAM23, ADAM28, ADAM30, ADAM32, ADAM7, ADAMTS1, ADAMTS10,
ADAMTS15, ADAMTS16, ADAMTS17, ADAMTS18, ADAMTS19, ADAMTS2, ADAMTS7, ADAMTS9, ADAR, ADAT3, ADCK1, ADCY1, ADCY2, ADCY7, ADGRA2, ADGRB1, ADGRB3, ADGRE1, ADGRE5, ADGRF2P, ADGRF4, ADGRG5, ADGRL1, ADGRV1, ADH1A,
ADORA2A, ADRA1B, AEBP1, AFDN, AFMID, AFP, AGAP1, AGAP3, AGBL3, AGBL5, AGMO, AGO2, AGPAT2, AGRN, AGTR2, AGXT2, AHCTF1, AHDC1, AHNAK, AHNAK2, AKTIP, ALDH1A2, ALDH3A2, ALDH3B2, ALDH4A1,
ALDOB, ALG12, ALK, ALKBH3, ALKBH7, ALMS1, ALOX15B, ALOX5, ALPK3, AMHR2, AMOTL1, ANAPC4, ANGPT2, ANGPTL6, ANGPTL7, ANKEF1, ANKLE1, ANKMY1, ANKRD11, ANKRD12, ANKRD13B, ANKRD18B, ANKRD35, ANKRD44, ANKRD52,
ANKRD6, ANKRD9, ANKS1A, ANKS6, ANO2, ANP32A, ANPEP, ANXA4, AOC3, AOX1, AP1AR, AP1B1, AP3D1, AP4E1, APBA1, APBB1, APBB1IP, APBB3, APC, APC2, APLNR, APOB, APOBEC3B, APOBEC3C, APOBR,
APPBP2, AR, ARAP1, ARAP2, ARCN1, ARFGAP1, ARFGEF1, ARFRP1, ARHGAP21, ARHGAP26, ARHGAP27, ARHGAP30, ARHGAP32, ARHGAP33, ARHGAP40, ARHGAP45, ARHGAP8, ARHGDIB, ARHGEF1, ARHGEF10, ARHGEF10L, ARHGEF11, ARHGEF17, ARHGEF26, ARHGEF37,
ARHGEF7, ARID1A, ARL2, ARRB2, ARRDC5, ARSF, ASB14, ASB2, ASB4, ASNS, ASNSD1, ASTE1, ATAD3B, ATF3, ATF5, ATG2A, ATG2B, ATG9B, ATL1, ATL3, ATM, ATN1, ATP10A, ATP10B, ATP11A,
ATP13A4, ATP13A5, ATP1A1, ATP1B1, ATP1B2, ATP4A, ATP6V1D, ATP8B3, ATXN2L, ATXN7L1, B3GALT2, B4GALNT3, B4GALNT4, B4GALT5, BACH2, BAG5, BAG6, BAIAP2L2, BAMBI, BANK1, BANP, BAP1, BBS7, BCAR1, BCAR3,
BCL2L13, BCL9L, BCO1, BCS1L, BEND2, BICRAL, BLOC1S5, BLTP3A, BNC2, BOC, BOLA1, BOLL, BPTF, BRAT1, BRD3, BRD4, BRF2, BRI3, BRIP1, BRMS1, BRPF1, BRPF3, BRSK1, BSG, BTBD7,
BTLA, BTN1A1, BTNL8, C1QTNF4, C1S, C2, C2CD2L, C3, C3AR1, C4A, C4B, C6, C9, CA2, CA7, CABIN1, CABP1, CACHD1, CACNA1A, CACNA1B, CACNA1C, CACNA1E, CACNA1H, CACNA1I, CACNA2D2,
CACNA2D4, CAD, CADM1, CALCOCO1, CALD1, CALM3, CALR, CAMK1G, CAMSAP1, CAND1, CANT1, CAPN1, CAPN3, CARD14, CARM1, CARMIL2, CARMIL3, CASC3, CASKIN2, CASP4, CASZ1, CATSPER2, CATSPERB, CBX3, CBY2,
CCDC106, CCDC120, CCDC13, CCDC134, CCDC141, CCDC180, CCDC33, CCDC39, CCDC40, CCDC47, CCDC57, CCDC63, CCDC68, CCDC73, CCDC82, CCDC86, CCHCR1, CCNB3, CCNF, CCNI, CCR4, CCT5, CCT6A, CD163, CD244,
CD248, CD27, CD48, CDADC1, CDC25B, CDC34, CDC42BPB, CDC45, CDC5L, CDCP1, CDH12, CDH22, CDH23, CDH24, CDH4, CDH6, CDHR1, CDHR2, CDK16, CDK20, CDKL4, CDKN1A, CDYL2, CEACAM1, CEBPZ,
CECR2, CELSR1, CEMIP, CENPE, CENPF, CENPM, CEP162, CEP250, CEP290, CEP44, CEP55, CEP68, CEP72, CEP85, CEP89, CEP97, CERS2, CERS3, CETN2, CETP, CFAP184, CFAP46, CFAP70, CFAP97, CFLAR,
CGB2, CHAC2, CHAF1B, CHD1, CHD3, CHD5, CHD6, CHD9, CHEK2, CHFR, CHN1, CHPF, CHRNA2, CHST11, CHST12, CHST5, CHSY1, CIMAP1C, CINP, CITED2, CKAP2L, CLASP1, CLC, CLCC1, CLCN1,
CLCN4, CLCN6, CLDN10, CLDN16, CLDN17, CLEC4D, CLEC4F, CLIP3, CLMP, CLNK, CLOCK, CLRN2, CLSPN, CLSTN1, CLSTN3, CLTC, CLTCL1, CLUH, CMTM5, CMTR1, CMYA5, CNIH1, CNNM1, CNNM2, CNNM3,
CNOT3, CNTN3, CNTN4, CNTNAP2, COBL, COL14A1, COL17A1, COL18A1, COL20A1, COL22A1, COL27A1, COL28A1, COL4A2, COL4A3, COL4A4, COL4A5, COL4A6, COL6A1, COL6A3, COL6A6, COMMD4, COMP, COQ2, CPEB1, CPNE1,
CPNE3, CPNE4, CPNE5, CPSF2, CR1, CR1L, CRACR2A, CRB2, CREBBP, CRISPLD2, CRMP1, CRYBB3, CRYZL1, CSE1L, CSGALNACT2, CSMD1, CSMD2, CSMD3, CSPG4, CSPP1, CST9, CSTB, CSTF1, CSTF3, CSTL1,
CT47B1, CTAG2, CTCFL, CTNNA2, CTNNA3, CTRC, CTSA, CTSB, CTSH, CTSL3P, CUBN, CUL5, CWC22, CX3CL1, CXCL16, CYB561D2, CYFIP1, CYFIP2, CYP1A1, CYP26C1, CYP2D6, CYP2S1, CYP4A11, CYP4B1, CYP4F22,
DAAM2, DACT1, DAPK2, DCAF11, DCAF12L2, DCAF5, DCBLD2, DCDC1, DCHS1, DCHS2, DDB1, DDB2, DDC, DDHD1, DDI1, DDX12P, DDX19A, DDX19B, DDX24, DDX31, DDX43, DDX54, DDX60L, DELE1, DENND4B,
DENND6A, DEPDC1, DET1, DFFB, DGKZ, DHCR7, DHDH, DHPS, DHX16, DHX29, DHX37, DIAPH1, DIDO1, DIP2B, DIP2C, DIPK1C, DISP2, DISP3, DKK4, DLG5, DLGAP2, DLST, DMAC2, DMAC2L, DMBT1,
DMD, DMRT1, DMRT3, DNA2, DNAAF1, DNAAF10, DNAAF19, DNAH1, DNAH10, DNAH11, DNAH14, DNAH17, DNAH2, DNAH3, DNAH5, DNAH8, DNAH9, DNAJC10, DNAJC12, DNAJC13, DNAJC16, DNAJC17, DNAJC21, DNAJC22, DNAJC7,
DNM2, DNTTIP1, DOCK1, DOCK4, DOCK6, DOCK7, DOCK8, DOCK9, DOT1L, DPEP2, DPH7, DPP9, DPPA2, DRAM1, DRC4, DRC7, DRGX, DROSHA, DRP2, DSC1, DSC2, DSCAM, DSCAML1, DSG3, DSG4,
DSP, DSPP, DST, DTNA, DYNC1H1, DYNC2H1, DYRK4, DZANK1, E4F1, EARS2, EBPL, ECHS1, ECM1, ECPAS, EDAR, EDC4, EDEM2, EEF1AKMT3, EEIG2, EEPD1, EFCAB5, EFEMP2, EFR3A, EGLN3, EGR1,
EHD2, EHMT1, EHMT2, EIF2A, EIF2AK4, EIF2D, EIF3A, EIF3K, EIF4A1, ELAPOR1, ELAVL3, ELAVL4, ELL, ELOA, ELOA2, EME1, EMILIN2, EMILIN3, EML5, ENAM, ENOPH1, ENPP3, ENPP4, ENTPD6, EP300,
EPAS1, EPB41L5, EPHA10, EPHA4, EPHA5, EPHB2, EPHB3, EPHB4, EPM2A, EPRS1, ERBB4, ERCC4, ERCC6, EREG, ERF, ERGIC3, ERH, ERI2, ERLEC1, ERMAP, ESM1, ESPL1, ESS2, ESYT1, EVPL,
EXOC8, EXOSC5, EZH1, F13A1, F2, F2RL2, FAHD1, FAM111B, FAM120A, FAM133B, FAM135A, FAM135B, FAM13B, FAM151A, FAM170A, FAM171B, FAM182B, FAM187A, FAM193B, FAM47B, FAM90A20, FANCD2, FANCE, FARP1, FARSA,
FASN, FAT1, FAT2, FAT3, FAT4, FBLN1, FBLN2, FBN2, FBN3, FBRS, FBRSL1, FBXL7, FBXO10, FBXO40, FBXO43, FBXO46, FCGBP, FCHSD2, FEM1C, FEZF1, FEZF2, FGD6, FGF18, FGFR3, FGFRL1,
FGR, FHAD1, FHIP2A, FIBIN, FKBP11, FKBP1C, FLAD1, FLG2, FLNB, FLNC, FLOT1, FLT4, FMN2, FMNL1, FMO3, FNDC1, FNDC3A, FOXD4L1, FOXO3, FOXO4, FPR2, FREM3, FRG1, FRK, FRS2,
FRYL, FSCN1, FTSJ3, FUCA2, FUNDC2P1, FXR1, FYCO1, FYRD1, FZD9, G3BP2, GABRA1, GAD2, GADD45G, GALNT14, GALNT17, GALNT6, GALR3, GANAB, GANC, GAREM1, GAS2L3, GAS6, GATAD2A, GBF1, GBP3,
GCN1, GCNA, GDF5, GDF5-AS1, GDF6, GEN1, GGA1, GGT5, GGTLC1, GIGYF1, GIGYF2, GJA5, GJB6, GLA, GLB1L, GLDC, GLDN, GLG1, GLI3, GLP1R, GLP2R, GLT1D1, GMCL1, GMPPA, GNAS,
GNB1, GNB1L, GNL2, GNL3, GNPTG, GOLGA1, GOLGA2P5, GOLGA8B, GOLGA8F, GORASP2, GOT1, GP2, GPAA1, GPAM, GPATCH8, GPC3, GPHN, GPR132, GPR142, GPR149, GPR158, GPR19, GPR37L1, GPR45, GPR61,
GPRIN1, GPRIN2, GRAMD1A, GRAMD1B, GREB1, GRHL3, GRID2, GRIN1, GRIN2B, GRIN2C, GRIN3A, GRIP2, GRIPAP1, GRK3, GRK4, GRM2, GRM7, GSE1, GSN, GSS, GTF3C1, GTPBP2, GTPBP3, GTSE1, GUCY1A2,
GUCY1B1, GUCY2C, GUSB, GZF1, H1-2, H1-6, H2AC13, H2BC12, H3C6, H4C2, HADHA, HAGHL, HAND2, HAPLN4, HAUS3, HAUS8, HBD, HBEGF, HDAC8, HDHD5, HEATR1, HEATR3, HEATR4, HECA, HECTD1,
HELZ2, HEMK1, HERC1, HEY2, HGFAC, HIF1A, HIGD1B, HIGD2B, HINFP, HIVEP1, HIVEP3, HK1, HK3, HKDC1, HLA-B, HLA-DRB1, HLCS, HLTF, HMG20A, HMGB1P1, HMGCL, HMGCR, HNF4G, HNRNPC, HNRNPL,
HNRNPR, HOMER1, HOXA4, HOXA9, HOXD11, HP, HPN, HPR, HPX, HRH1, HRH3, HRNR, HS3ST5, HSD11B2, HSD17B14, HSD17B3, HSD3B2, HSF2, HSPA12A, HSPA13, HSPA14, HSPA1L, HSPA2, HSPG2, HTR1A,
HUNK, HVCN1, HYDIN, IARS2, ICAM1, ICAM5, ICE1, IDE, IDI2, IDO2, IFFO1, IFIT2, IFNA21, IFNA4, IFRD2, IFT46, IGDCC4, IGF1, IGF1R, IGF2BP3, IGFBP3, IGFBP4, IGFN1, IGSF21, IGSF6,
IGSF9, IK, IKZF1, IKZF2, IL11, IL12B, IL17A, IL17RD, IL18, IL1R2, IL6R, INKA2, INPP5D, INPP5F, INPPL1, INTS10, INTS9, IQCF2, IQCN, IQGAP1, IQGAP2, IQGAP3, IQSEC3, IRAG1, IREB2,
IRF4, IRF8, ISOC1, ITGA1, ITGA2, ITGA8, ITGAL, ITGB2, ITGB5, ITGB7, ITIH1, ITIH2, ITPK1, ITPR1, ITSN1, ITSN2, IYD, IZUMO1, IZUMO4, JAG1, JAK1, JAKMIP1, JMJD1C, KALRN, KANK1,
KANK2, KANK3, KAT14, KAT6A, KAT8, KCNB1, KCNB2, KCNC3, KCNE2, KCNF1, KCNH5, KCNH8, KCNJ14, KCNJ4, KCNJ8, KCNK16, KCNK7, KCNQ2, KCNQ4, KCNQ5, KCNV1, KCTD9, KDM2A, KDR, KHDC4,
KIAA0408, KIAA0753, KIAA1671, KIF17, KIF18B, KIF19, KIF1A, KIF24, KIF25, KIF4A, KIF4B, KIFC3, KIRREL3, KLF15, KLF17, KLF3, KLF4, KLHDC8A, KLHL14, KLHL24, KLHL29, KMT2C, KMT2D, KRT20, KRT24,
KRT78, KRT80, KRT86, KRTAP5-11, LAMA1, LAMA3, LAMA4, LAMA5, LAMB2, LAMC2, LCAT, LCE1E, LCN15, LCP2, LCT, LDLRAP1, LGALS1, LGMN, LIAS, LIG1, LILRA6, LIMK1, LIN28A, LINS1, LIPE,
LMNB2, LMO1, LMOD2, LNX1, LOXHD1, LPAR3, LPCAT2, LPL, LRAT, LRP1, LRP1B, LRP5, LRP6, LRRC1, LRRC27, LRRC3, LRRC32, LRRC39, LRRC47, LRRC4B, LRRC56, LRRC57, LRRC8B, LRRC8E, LRRCC1,
LRRIQ1, LRRIQ3, LRRIQ4, LRRK1, LRSAM1, LRWD1, LSM14A, LSM5, LST1, LTBP2, LUC7L3, LY75, LY96, LYRM7, LYST, LYZL1, MACF1, MACO1, MAGI1, MAGI2, MAK, MALT1, MAMDC2, MAML2, MAN1A1,
MAOA, MAP10, MAP1A, MAP1S, MAP3K20, MAP3K6, MAP6, MAP7D1, MAP7D3, MAPK4, MAPK8IP2, MAPRE3, MARCHF2, MARCO, MARK1, MARK4, MAST2, MAST3, MAST4, MATK, MAU2, MAVS, MBD5, MBNL1, MBOAT1,
MBOAT7, MCF2L, MCM10, MCM4, MCM5, MDC1, MDH1B, MDN1, ME3, MED13, MED13L, MED16, MED22, MEFV, MEGF6, MEI1, METAP2, METTL13, METTL3, MFAP3, MFN2, MFSD8, MGA, MGAM, MGMT,
MIA3, MIER3, MIIP, MINDY4, MINK1, MIS18BP1, MKI67, MKNK2, MKRN2, MLC1, MLIP, MMD, MMD2, MMP13, MMP14, MMS19, MOGAT3, MOGS, MON1B, MORC3, MORF4L1, MOS, MPO, MPPE1, MRAS,
MRC2, MRE11, MRGPRD, MRGPRX4, MRM1, MROH1, MROH2A, MRPL15, MRPL24, MRPS23, MRS2, MSH6, MTBP, MTF1, MTFR1, MTG2, MTHFSD, MTIF2, MTMR6, MTMR7, MTNR1B, MTREX, MTSS1, MUC12, MUC16,
MUC19, MUC4, MUC5AC, MUC5B, MUC6, MUM1, MVP, MXRA5, MYBPC1, MYCBP2, MYCN, MYEF2, MYEOV, MYH10, MYH13, MYH14, MYH15, MYH2, MYH3, MYH6, MYH7, MYH7B, MYH8, MYNN, MYO10,
MYO15A, MYO18B, MYO1F, MYO3A, MYO5A, MYO5B, MYO5C, MYO7A, MYO7B, MYO9B, MYOG, MYOM1, MYOT, MYPN, MYT1, MYT1L, N4BP3, NAA25, NAA60, NAALADL1, NACA, NALCN, NAP1L6P, NAPSA, NAXD,
NCAPD2, NCAPD3, NCKAP5, NCLN, NCOA1, NCOA6, NCR3, NCSTN, NDOR1, NDST1, NDUFA6, NDUFB9, NEDD4, NEDD9, NEK1, NETO1, NEUROD6, NFATC2, NFATC4, NFIL3, NFKBID, NFRKB, NHSL1, NINL, NIPA2,
NIPAL4, NIT1, NKAP, NKIRAS1, NKIRAS2, NKTR, NLGN4X, NLN, NLRC3, NLRP1, NLRP3, NLRP8, NOC2L, NOD1, NOL6, NOL8, NOP56, NOTCH1, NOTCH2, NOVA1, NPAS3, NPC1, NPC1L1, NPHP1, NPHP4,
NPIPB15, NPR3, NPSR1, NR4A2, NRAS, NRBP1, NRG1, NRL, NRXN3, NSMAF, NSUN5, NT5C3A, NT5DC3, NTNG2, NTRK1, NUCB1, NUDCD3, NUDT18, NUDT5, NUMA1, NUP205, NUP210, NUP42, NUP93, NXF1,
NYAP2, OAF, OBSCN, ODAD3, ODAM, OGFRL1, OLFML2B, OPN1SW, OR10V1, OR13G1, OR14A16, OR1S1, OR2A25, OR2AT4, OR2B3, OR2T33, OR4A5, OR4N4, OR5AS1, OR6C70, OR6T1, OR7E24, ORAI1, ORC2, ORC3,
ORM2, OSBP, OSBPL10, OSBPL5, OTOGL, OVOL1, P2RY6, P3H3, PABPN1L, PACS1, PACSIN3, PALB2, PALS2, PAM16, PANX2, PARD3B, PARN, PARP12, PARP9, PARS2, PATJ, PAX4, PAXIP1, PBLD, PCDH11X,
PCDHA5, PCDHB3, PCDHB4, PCDHGA7, PCDHGB1, PCDHGB2, PCDHGB4, PCIF1, PCLO, PCM1, PCMT1, PCNT, PCNX1, PCP4, PCSK5, PDCD11, PDE10A, PDE3A, PDE3B, PDE6D, PDGFRA, PDGFRB, PDIA3, PDK2, PDLIM4,
PDZD2, PDZK1, PDZRN3, PDZRN4, PEAK1, PER3, PES1, PFKFB2, PGAP6, PHC3, PHF2, PHF3, PHIP, PHLPP2, PHOX2B, PI16, PI4KA, PIDD1, PIGN, PIK3AP1, PIK3C2B, PIK3CA, PIP4K2A, PIP5KL1, PITPNM1,
PITPNM2, PITRM1, PIWIL4, PKD1, PKD1L3, PKDCC, PKHD1L1, PKN1, PLA1A, PLA2G4D, PLA2G4E, PLA2G6, PLAAT3, PLB1, PLBD1, PLCB1, PLCB2, PLCE1, PLCG1, PLCZ1, PLD1, PLD2, PLEKHA2, PLEKHA4, PLEKHA5,
PLEKHA7, PLEKHB2, PLEKHD1, PLEKHG2, PLEKHG5, PLEKHH2, PLEKHM2, PLIN3, PLK3, PLN, PLPP4, PLPPR5, PLXDC2, PLXNA2, PLXNA3, PLXNA4, PLXNB1, PLXNB3, PMAIP1, PMFBP1, PNMA5, PNPLA3, PNPLA8, POGK, POLG,
POLL, POLR1A, POLR1C, POLR2F, POLR3A, POM121L2, POMT1, POP1, POPDC1, POPDC3, POSTN, POTED, POU3F2, POU6F2, PPIL2, PPIP5K2, PPL, PPM1G, PPM1K, PPP1R10, PPP1R13L, PPP3CC, PPP3R1, PPP4R1, PPP5C,
PPP6R2, PPRC1, PRAME, PRB3, PRC1, PRDM11, PRDM15, PRDM2, PRDM9, PREP, PRF1, PRKAA1, PRKCH, PRKCSH, PRKD2, PRLHR, PRMT2, PRMT7, PROC, PROX2, PRPF3, PRPF39, PRPF8, PRR14, PRR14L,
PRR22, PRR5-ARHGAP8, PRRG3, PRSS23, PRSS48, PSD, PSEN1, PSKH1, PSMC4, PSMD4, PSMD6, PSMD8, PSME1, PSTPIP1, PTCH1, PTCHD1, PTEN, PTGFRN, PTGS2, PTOV1, PTPN14, PTPRA, PTPRC, PTPRK, PTPRM,
PTPRS, PTPRT, PTPRZ1, PUM2, PWP2, PWWP2A, PZP, QTGAL, QTRT2, R3HCC1L, RAB23, RAB3D, RAB3GAP2, RABEP2, RABL2B, RAD21, RAD50, RAD54L, RADIL, RAET1L, RAI1, RALGAPB, RALGDS, RANBP2, RANBP3L,
RANBP6, RAPGEF6, RASA1, RASAL2, RASEF, RASGEF1A, RASSF2, RASSF9, RB1, RB1CC1, RBL1, RBM10, RBM20, RBM25, RBM28, RBPJL, RBPMS, REG3A, REG4, RERE, RETSAT, REV1, RFX2, RFX3, RGS3,
RHBDL2, RHOBTB1, RHOBTB2, RHOT1, RICTOR, RIGI, RIMS1, RIMS2, RIN2, RIPK4, RMDN3, RNASEL, RNF113A, RNF125, RNF149, RNF151, RNF17, RNF213, RNF40, RNF41, RNF6, RNPS1, ROBO2, ROCK2, ROR1,
ROR2, RORC, RP1L1, RPA2, RPF2, RPGRIP1, RPH3A, RPL3, RPL6, RPL7L1, RPS10, RPS9, RRP1B, RS1, RSPH10B2, RTEL1, RTF1, RTF2, RTL9, RUBCNL, RUFY2, RXFP3, RXRG, RYR1, RYR2,
RYR3, S100A8, S1PR2, S1PR3, SACK1H, SACS, SAE1, SAFB, SAFB2, SALL2, SALL4, SAMD1, SAMD4B, SAP130, SARS1, SATB1, SBF1, SBNO1, SCAMP2, SCAND3, SCAPER, SCARA3, SCARB1, SCIN, SCN2A,
SCN4A, SCN5A, SCN8A, SCN9A, SCRT2, SCYL1, SEC31A, SEC31B, SEL1L, SEL1L2, SEMA4B, SEMA4F, SEMA4G, SEMA5B, SEPTIN9, SERPINA11, SERPINA5, SERPINB3, SERPINB4, SERPINB7, SERPINC1, SESN2, SETD5, SETD6, SETDB1,
SETDB2, SETX, SEZ6L2, SF3A1, SF3B2, SFI1, SFRP4, SGO1, SGSM1, SH2B1, SH3GLB2, SH3PXD2B, SH3RF2, SH3RF3, SH3TC1, SHANK2, SHANK3, SHC2, SHISA6, SHKBP1, SHPRH, SIAH1, SIGLEC9, SIK1, SIN3A,
SIN3B, SIPA1L1, SIPA1L2, SIRPG, SLC16A2, SLC16A6, SLC17A2, SLC18A2, SLC22A11, SLC22A12, SLC22A14, SLC22A6, SLC22A7, SLC24A1, SLC25A10, SLC25A17, SLC25A23, SLC25A46, SLC26A6, SLC26A9, SLC27A1, SLC27A5, SLC2A7, SLC30A10, SLC30A6,
SLC35B3, SLC35G5, SLC38A4, SLC41A2, SLC44A1, SLC44A4, SLC45A2, SLC45A3, SLC45A4, SLC4A9, SLC52A1, SLC5A11, SLC5A5, SLC6A12, SLC6A15, SLC6A2, SLC6A3, SLC75A1, SLC7A7, SLC8A2, SLC8B1, SLC9A3, SLC9A5, SLC9B1, SLCO1B3,
SLCO2B1, SLFN12, SLIT1, SLIT3, SLITRK3, SLITRK6, SLU7, SLX4, SMAD4, SMARCA2, SMARCA4, SMC1B, SMC4, SMOX, SMR3A, SNAI1, SNAP25, SNAP47, SNAPC3, SND1, SNED1, SNRNP200, SNRNP40, SNRPA1, SNTG2,
SNX21, SNX32, SOBP, SORBS2, SORCS1, SORCS3, SORL1, SOWAHC, SOX15, SP4, SPAG8, SPATA20, SPDYE1, SPEF2, SPESP1, SPG7, SPNS1, SPRTN, SPRY4, SPTAN1, SPTB, SPTBN1, SPTBN4, SPTLC3, SRBD1,
SREK1, SRPK1, SRPK2, SRRT, SRSF9, SSR2, ST18, ST3GAL4, ST3GAL6, ST6GAL2, STAC3, STARD3NL, STAT1, STAT5B, STAT6, STC2, STK26, STK35, STK36, STK39, STOML2, STRADB, STRN4, STX16, STX5,
STXBP2, SUCNR1, SULT1C2, SULT2A1, SUMF1, SUPT7L, SUSD2, SV2A, SV2C, SVIL, SYDE2, SYF2, SYMPK, SYN3, SYNE1, SYNE2, SYNGR1, SYNPO2, SYT15, SYTL4, SYVN1, TAB1, TACC3, TADA1, TAF4,
TAF4B, TAFAZZIN, TAL1, TANC1, TANC2, TANGO2, TANK, TAOK2, TARS2, TAS2R31, TAS2R7, TASOR, TAT, TATDN2, TBC1D10C, TBC1D22A, TBC1D4, TBC1D9B, TBL3, TBXA2R, TBXT, TCF12, TCF20, TCF25, TCF3,
TCFL5, TCHH, TDRD12, TEAD2, TECR, TENM2, TEP1, TERT, TET3, TEX10, TEX9, TFAP2C, TFDP1, TFEB, TFEC, TFR2, TFRC, TGFBR1, THAP12, THAP4, THBS2, THBS4, THOP1, THRA, THSD7A,
TIMM50, TINAGL1, TJP2, TLE1, TLE6, TLR9, TMCC1, TMED3, TMEFF2, TMEM117, TMEM129, TMEM131, TMEM132C, TMEM161A, TMEM170A, TMEM209, TMEM220, TMEM221, TMEM231, TMEM270, TMEM63B, TMEM63C, TMEM71, TMEM72, TMEM81,
TMEM91, TMEM95, TMIGD2, TMPRSS11D, TMSB4XP8, TMT1B, TMTC1, TNFRSF25, TNPO2, TNRC6B, TNS2, TOE1, TONSL, TOP1, TOP1MT, TOX3, TP53, TP73, TPBG, TPMT, TPRX1, TPX2, TRAM1, TRAM2, TRANK1,
TRAP1, TRAPPC9, TRIAP1, TRIM28, TRIM31, TRIM46, TRIM49, TRIM49C, TRIM65, TRIM7, TRIML2, TRIO, TRIP13, TRPC4, TRPM2, TRPM4, TRPM6, TRPM8, TRPV1, TRRAP, TSC1, TSEN34, TSHR, TSHZ1, TSHZ3,
TSKS, TSLIG1, TSNARE1, TSPAN17, TSPAN32, TSPAN5, TSPYL6, TTBK2, TTC16, TTC28, TTC7B, TTF1, TTLL12, TTLL5, TTLL9, TTN, TUBB3, TUBGCP2, TYK2, TYW1, U2SURP, UAP1L1, UBA2, UBASH3B, UBE2B,
UBE3B, UBE3C, UBR4, UBR5, UBXN6, UCP1, UGT2A1, UHRF2, UNC5A, UNC93A, UNK, UNKL, USP10, USP12, USP15, USP19, USP20, USP34, USP48, UTP23, UTP4, VAMP1, VAMP2, VAPB, VAV1,
VCL, VCP, VEPH1, VIL1, VIRMA, VIT, VPREB1, VPS16, VPS26B, VPS35, VPS36, VWA3A, VWA5A, VWDE, VWF, WASF3, WASH4P, WASHC5, WDR36, WDR37, WDR46, WDR74, WDR97, WIPF3, WNK1,
WNK3, WSCD1, WT1-AS, WWOX, XKR4, XKR5, XKR8, XPNPEP1, XPO1, XPO7, YJEFN3, YLPM1, ZBTB1, ZBTB22, ZBTB26, ZBTB32, ZBTB35, ZBTB38, ZBTB39, ZBTB49, ZC3H13, ZC3H14, ZC3H15, ZC3H4, ZC3HAV1,
ZFHX3, ZFHX4, ZFP57, ZFP64, ZFP69B, ZFPM2, ZFR, ZIC2, ZMYM1, ZMYM3, ZMYND19, ZNF138, ZNF140, ZNF205, ZNF208, ZNF211, ZNF222, ZNF227, ZNF236, ZNF257, ZNF266, ZNF292, ZNF304, ZNF311, ZNF33A,
ZNF350, ZNF354B, ZNF366, ZNF385B, ZNF395, ZNF423, ZNF429, ZNF433, ZNF440, ZNF451, ZNF48, ZNF490, ZNF491, ZNF507, ZNF516, ZNF518A, ZNF530, ZNF532, ZNF543, ZNF570, ZNF608, ZNF609, ZNF616, ZNF622, ZNF629,
ZNF638, ZNF644, ZNF653, ZNF66, ZNF676, ZNF681, ZNF687, ZNF697, ZNF71, ZNF714, ZNF780A, ZNF785, ZNF804B, ZNF805, ZNF814, ZNF816, ZNF846, ZNF85, ZNF862, ZNG1C, ZSCAN20, ZSCAN21, ZSCAN5DP, ZSWIM2, ZSWIM3,
ZZEF1
